# ACP1

Organism: Homo sapiens
Source: Harmonizome dataset MSigDB Cancer Gene Co-expression Modules
Set type: co-expressed gene
Association: gene-gene associations by co-expression of genes across collections of microarray samples
Measurement: gene expression by microarray or RNA-seq

acid phosphatase 1, soluble. The product of this gene belongs to the phosphotyrosine protein phosphatase family of proteins. It functions as an acid phosphatase and a protein tyrosine phosphatase by hydrolyzing protein tyrosine phosphate to protein tyrosine and orthophosphate. This enzyme also hydrolyzes orthophosphoric monoesters to alcohol and orthophosphate. This gene is genetically polymorphic, and three common alleles segregating at the corresponding locus give rise to six phenotypes. Each allele appears to encode at least two electrophoretically different isozymes, Bf and Bs, which are produced in allele-specific ratios. Multiple alternatively spliced transcript variants encoding distinct isoforms have been identified for this gene. [provided by RefSeq, Aug 2008] (NCBI Entrez Gene Database, 52)

Genes (210):
ACP1, ANAPC5, ANP32A, ANP32B, ARPC3, ATAD2B, ATF4, ATP5F1A, ATP5PO, ATXN10, BAG6, BAZ2A, BCL7B, BRD2, BRD8, BTF3, BUB3, CALM3, CAP1, CBX3, CCNI, CCT2, CCT7, CHD4, CIAO1,
CNPPD1, COPE, CS, CSK, CSNK2B, CTBP1, DDOST, DDX19A, DDX39A, DDX49, DEK, DHX15, DHX38, DIAPH1, DKC1, DNAJC8, DPF2, DR1, DRG1, DUT, EFCAB14, EIF1AX, EIF3D, EIF3E, EIF3F,
EIF3G, EIF3H, EIF3I, EIF3K, EIF3M, EIF4A1, EIF4A2, EIF4B, EIF4G2, EIF4H, ERCC5, ERH, ERP29, FAM168B, FOXJ3, FUS, GANAB, GCN1, GDI2, GNAS, GNB1, GNB2, H2AZ2, HADHA, HDAC1,
HDGF, HGS, HINT1, HMGN1, HNRNPA1, HNRNPC, HNRNPD, HNRNPK, HNRNPM, HNRNPR, HNRNPUL1, HSP90AA1, HSP90AB1, ILF2, ILF3, JTB, KHDRBS1, LRPPRC, LSM14A, LSM7, LYPLA1, MACROH2A1, MAPRE1, MED12, MRPL9,
NACA, NAP1L1, NAP1L4, NARS1, NBAS, NDUFA7, NDUFS4, NDUFV1, NONO, NPM1, NSA2, NUCLEOLIN, OXA1L, PARK7, PCBP2, PDIA6, PHB2, PHIP, PNN, POLE3, POM121, PPIE, PPIG, PRPF8, PRRC2C,
PSMA1, PSMB1, PSMB7, PTGES3, PTP4A2, PUM1, RAB14, RAB8A, RABGGTB, RAD23A, RHEB, RHOA, RNPS1, RO60, RPL10A, RPL14, RPL18, RPL21, RPL22, RPL5, RPLP2, RPS12, RPS27A, RSL1D1, SAFB,
SART1, SET, SF3A1, SF3A2, SLC25A3, SMARCC1, SNRNP200, SNRNP70, SNRPE, SNX3, SREBF2, SRP14, SRP72, SRRM1, SRSF2, SRSF3, SRSF9, STARD7, STRAP, SUMO2, SUMO3, TAF11, TARDBP, TATDN2, TAX1BP1,
TCEA1, TCP1, TERF1, TEX261, THOP1, TIAL1, TLK1, TMEM123, TOMM20, TRA2B, TRIM28, TTC1, TUBA3C, TUFM, U2AF1, UBA2, UBE2I, UBE2L3, UBE2N, UQCRFS1, UQCRH, USP22, VDAC2, WDR1, XPO1,
XPO7, XRCC5, XRCC6, YBX1, YME1L1, YWHAQ, YWHAZ, ZC3H15, ZFC3H1, ZFPL1

Link: http://www.broadinstitute.org/gsea/msigdb/cards/MORF_ACP1
